Cancer cell, Bone marrow, Multiple Myeloma
Homo sapiens, CellMarker 2.0

Cell Ontology: CL:0001064
Papers: Dynamic transcriptional reprogramming leads to immunotherapeutic vulnerabilities in myeloma. Nature cell biology 2021 (PMID 34675390) | Super Enhancer-Mediated Upregulation of HJURP Promotes Growth and Survival of t(4;14)-Positive Multiple Myeloma. Cancer research 2021 (PMID 34893510) | Single-cell profiling of tumour evolution in multiple myeloma - opportunities for precision medicine. Nature reviews. Clinical oncology 2022 (PMID 35017721) | Single-cell RNA-seq reveals clonal diversity and prognostic genes of relapsed multiple myeloma. Clinical and translational medicine 2022 (PMID 35297204)
Tissue: Bone marrow
Condition: Multiple Myeloma

Marker genes (9):
- CD33 (CD33 molecule): experiment (PMID 34675390)
- CD38 (CD38 molecule): review (PMID 35017721)
- CD4 (CD4 molecule): experiment (PMID 34675390)
- CD5 (CD5 molecule): experiment (PMID 34675390)
- HJURP (Holliday junction recognition protein): experiment (PMID 34893510)
- MS4A1 (membrane spanning 4-domains A1): reported as CD20; experiment (PMID 34675390)
- SDC1 (syndecan 1): experiment (PMID 35297204)
- SLAMF7 (SLAM family member 7): review (PMID 35017721)
- TNFRSF17 (TNF receptor superfamily member 17): review (PMID 35017721)
